Disease: myeloid sarcoma
Species: Drosophila melanogaster
Database: Alliance of Genome Resources disease annotations
Description: An extramedullary tumor of immature MYELOID CELLS or MYELOBLASTS. Granulocytic sarcoma usually occurs with or follows the onset of ACUTE MYELOID LEUKEMIA.
Identifier: DOID:8683
Synonyms: Chloroma; chloromas; Extramedullary Myeloid Cell Tumor; extramedullary myeloid tumor; Granulocytic Sarcoma; Granulocytic Sarcomas
Parent terms: is a sarcoma; is a hematologic cancer; is a myeloid leukemia
Evidence codes: IEA electronic annotation

Associated genes (2):
- Pvr (PDGF- and VEGF-receptor related): implicated via orthology, IEA based on PDGFRA (Hsa)
- Ras85D (Ras oncogene at 85D): implicated via orthology, IEA based on KRAS (Hsa)
